Organism: Homo sapiens
Source: ChEA3 tissue library, breast
Content: genes co-expressed with the factor in samples of this tissue

Co-expressed genes (300):
DDX18P1 AF146191.1 OR7E36P OR2L13 NAT8B CTD-2193P3.1 SMIM2 MTND4LP1 RP3-399J4.1 DYNLT5 GNG8 C2orf66 CTD-3214H19.16 PF4V1 RAB33A HEXIM2 MORC1 RARRES2P4 NCBP2L C1GALT1P2 MCEMP1 RP11-578C11.2 NPPA SLC35D3 RP11-142C4.4
NRGN IQUB TRBV5-4 HMGN1P18 CCDC175 FKBP1B AQP10 PXT1 PGBD4P1 FTH1P11 RPL37AP1 GLYATL1P2 RP11-725G5.3 IGHV4OR15-8 VN1R110P RP3-370M22.8 PTCRA SPX MFSD2B RNF212B PDE6H TREML1 PTGES3L-AARSD1 PPBP MTRNR2L7
SCGB1C1 CD244 SELP CFAP161 AP000580.1 RP5-1055C14.6 LY6G6F IL9 GP9 CMTM2 TRPC2 CXCR2P1 E2F6P4 MARCHF2 TRBV28 HBQ1 RP11-719K4.7 XXBAC-BPG32J3.20 RPL23AP97 OR2W3 TRBV7-5 SPANXN4 CMTM5 ERLN VDAC3P1
GP5 RP13-512J5.1 AC006116.27 ENPP7P10 RRM2P3 MAP3K7CL RP11-1180F24.1 GSTA6P CLEC1B BCRP1 VSIG2 MPIG6B RPL23AP7 H4C10P AKR1C5P PF4 ALOX12 GRAP2 FAM30C GUCY1B1 RP11-578F21.9 FRMD3 CTD-2587H24.4 CABP5 NT5C3AP1
XK EFHC2 AC006116.22 HSPB3 SH3BGRL2 LSMEM1 DAMA-236L13.19 PTP4A2P2 GP6 TRIM40 GP1BA ZGLP1 MMRN1 PPBPP2 LOC100421166 RPL12P30 NT5M CTD-3092A11.3 TAL1 ACRBP HGD HEMGN HACD4 C11orf21 LY6G6E
CKLF-CMTM1 HMGB1P42 STON1-GTF2A1L TSPAN33 RP11-142C4.5 LIMS4 SLC9A9 MAX SNCA SWI5 ARL15 ANKRD55 PLEKHA8P1 TRIM10 ZMYND12 TLR5 GATA1 TMEM140 RARRES2P1 LPAR5 LIPC LY6G6D PDCL2P2 SCGB1C2 OST4
ARMC3 OR2B2 WHAMMP2 RPL21P120 RP11-17G11.1 AL078584.1 DAPP1 TMSB4Y GLYATL1P1 BEND2 HBBP1 CATSPER1 TNFSF4 MPP1 P2RX1 TMEM185A RP11-465I4.3 FAM30B ACCSL DADB-110M10.7 XXBAC-BPG32J3.19 PKHD1L1 F13A1 RP11-632K20.2 THEM5
TM6SF1 KIF28P CDH20 EGF CTD-3092A11.1 SNAP23 RP11-811O14.1 CRIPTOP4 TLK1 ARHGAP6 OR2B6 GNAZ ASS1P1 PTGS1 RGS6 DASS-312M4.10 BANK1 RSPH14 PGRMC1 ENKUR RP11-798K23.5 CAVIN2 HMGN1P6 AC007906.1 GPR55
HTR2A MYCT1 OR6R1P RP11-702H23.2 H1-6 ABO SMIM1 CRYBB1 MTND1P20 TBXAS1 TSPAN2 RGS10 GFI1B TRIM58 RP11-486O13.5 PPP1R2P1 CCT6A2P FCER1G GNG11 MFAP3L RIMKLBP2 MPL SCFD2 ELOVL7 RP1-34B20.4
AGBL5 DMTN P2RY12 CRYM RP11-757G14.3 PPBPP1 DDX11L2 AC093616.4 VENTXP3 H3P16 GASK1A BIN2 OR10P1 RP11-301G21.1 KIF2A FAM81B EFCAB13 LYPLAL1 CETP ITGB3 PRUNE1 CPNE5 TZMP1 PIP4P2 FTH1P20
FMO7P LGALSL FAM187B2P CTB-31N19.4 ST3GAL3 MTCYBP16 TRBV3-2 PRIMPOL DOK2 MIR1199 LIMS1 TATDN2P1 MEIS1 HMGN2P23 GP1BB SLFN14 PTPN18 LAMP5 ZNF271P TRBV25OR9-2 ICAM2 RSU1 TUBB1 RP11-421K23.1 RUFY1
ECEL1P2 RPL23AP49 BBOF1 PLA2G12A ANKDD1B NT5C3A SMPD4P1 RP11-550F7.1 SMOX NFE2 ATL1 MTFR1L RP11-432I13.5 RP11-613F22.7 PIP4K2A CGRRF1 RP1-72A23.3 RAB4A RP11-474C8.3 GEMIN2P2 MLH3 FERMT3 H2BC16P M1AP TRAV14DV4

Transcription factor: HSFX2 (heat shock transcription factor family, X-linked 2)
